negative regulation of keratinocyte differentiation
Danio rerio, Gene Ontology annotations

Any process that stops, prevents, or reduces the frequency, rate or extent of keratinocyte differentiation.

Identifier: GO:0045617
Synonyms: down regulation of keratinocyte differentiation; down-regulation of keratinocyte differentiation; downregulation of keratinocyte differentiation
Parent terms: is a negative regulation of epidermal cell differentiation; is a regulation of keratinocyte differentiation; is a negative regulation of multicellular organismal process
Regulates: negatively regulates keratinocyte differentiation
Aspect: biological process
Evidence codes: IEA electronic annotation; ISS sequence or structural similarity

Genes annotated directly (2):
- extl3 (exostosin like glycosyltransferase 3): involved in, IEA
- shoc2 (SHOC2 leucine rich repeat scaffold protein): involved in, ISS
